Organism: Homo sapiens
Source: miEAA, NPInter mature

microRNAs (5):
hsa-miR-449c-3p, hsa-miR-3160-3p, hsa-miR-196a-3p, hsa-miR-34b-3p, hsa-miR-196b-3p

microRNA set: GNG7
